Organism: Homo sapiens
Source: UniBind robust binding sites (part 3 of 3)
Method: ChIP-seq peaks with a well-placed motif match, within 1000 bases of a transcription start site; from most of the collection's experiments

Genes with a site, most supported first, continued:
SAMSN1, SAMSN1-AS1, USP25, LINC01684, MRPL39, ATP5PF, GABPA, LTN1, ENSG00000156273, SOD1, ENSG00000234509, AP000254.2, MIS18A, URB1, ENSG00000256073, CFAP298, CFAP298-TCP10L, SYNJ1, PAXBP1-AS1, PAXBP1, EPCIP-AS1, ENSG00000223799, IL10RB, GART, SON,
DONSON, ITSN1, CRYZL1, SLC5A3, MRPS6, ENSG00000272657, LINC01426, ENSG00000159216, ENSG00000214889, MORC3, AP000692.2, CHAF1B, DSCR9, AP001432.1, KCNJ6, DSCR4, DSCR8, PSMG1, AF129408.1, BRWD1, ENSG00000255568, GET1, GET1-SH3BGR, MIR6508, SH3BGR,
WDR4, LINC01679, HSF2BP, RRP1B, PDXK, CSTB, TRAPPC10, PFKL, CFAP410, AP001062.2, UBE2G2, ENSG00000236519, ITGB2, AL844908.2, SLX9, LINC01547, POFUT2, ENSG00000223768, ENSG00000288885, LSS, MCM3AP-AS1, MCM3AP, YBEY, C21orf58, PCNT,
PRMT2, ENSG00000283023, IL17RA, HDHD5, HDHD5-AS1, BCL2L13, ATP6V1E1, MIR648, PEX26, AC016027.1, ENSG00000288683, UFD1-AS1, C22orf39, UFD1, CDC45, GP1BB, TBX1, GNB1L, ENSG00000289960, COMT, TXNRD2, ARVCF, TANGO2, DGCR8, TRMT2A,
RANBP1, LINC00896, KLHL22, MED15, ENSG00000290981, CRKL, AIFM3, LZTR1, AC002470.1, LRRC74B, ENSG00000206145, ENSG00000290799, UBE2L3, YDJC, CCDC116, SDF2L1, LOC107985532, PPIL2, AP000553.9, MAPK1, PPM1F, TOP3B, ENSG00000227710, ZNF280B, ZNF280A,
ENSG00000274381, ENSG00000253234, GUCD1, SNRPD3, GGT1, MYO18B, ASPHD2, TFIP11, TFIP11-DT, CRYBB1, PITPNB, TTC28-AS1, ENSG00000277460, MIR3199-2, ZNRF3, THOC5, NF2, MTFP1, MORC2, TUG1, RNF185, MIR3928, LIMK2, PATZ1, ENSG00000213888,
EIF4ENIF1, AL096701.4, PISD, PRR14L, RTCB, FBXO7, HMGXB4, TOM1, AL008635.1, Z82244.2, Z82244.1, MB, MIR6819, GGA1, PDXP-DT, PDXP, LGALS1, PICK1, DMC1, CBY1, FAM227A, APOBEC3F, APOBEC3G, RPL3, SNORD43,
TAB1, ATF4, ADSL, ENSG00000284431, MRTFA, ST13, XPNPEP3, RBX1, PHF5A, ACO2, PMM1, SNU13, C22orf46P, CCDC134, SERHL2, CYB5R3, SAMM50, PARVB, SIRAL2, MIR6821, DENND6B, SCO2, TRNT1, CRBN, SETMAR,
ITPR1, ITPR1-DT, LOC124906209, BHLHE40, ARL8B, SETD5, THUMPD3-AS1, TADA3, ARPC4, ARPC4-TTLL3, JAGN1, CRELD1, PRRT3, EMC3, ENSG00000291224, TATDN2, ENSG00000272410, ENSG00000289763, SEC13, VGLL4, TAMM41, TSEN2, MKRN2, NUP210, LINC00620,
SLC6A6, CCDC174, MRPS25, RBSN, ENSG00000289750, EAF1, METTL6, HACL1, BTD, TBC1D5, LOC105376975, KAT2B, SGO1, ENSG00000231304, UBE2E1, ENSG00000223791, RPL15, NKIRAS1, NGLY1, CMC1, AZI2, ZCWPW2, ENSG00000283563, STT3B, ENSG00000288926,
GPD1L, CMTM6, DYNC1LI1, PDCD6IP, PDCD6IP-DT, PLCD1, ACAA1, MYD88, XYLB, EXOG, SCN11A, WDR48, CSRNP1, AC092053.2, LOC105377035, RPL14, LOC105377043, RPL36P20, ULK4, SS18L2, SEC22C, ENSG00000289558, NKTR, HIGD1A, ENSG00000280571,
POMGNT2, ENSG00000186448, ENSG00000233509, ZNF35, TMEM158, LZTFL1, AC099782.2, FYCO1, ENSG00000288717, SETD2, ENSG00000227398, SNORD13P3, ENSG00000280173, PTPN23, PTPN23-DT, SCAP, SMARCC1, DHX30, NME6, ENSG00000289043, CCDC51, TMA7, SLC26A6, NCKIPSD, SLC25A20,
NDUFAF3, DALRD3, MIR191, QRICH1, ENSG00000290315, USP19, LAMB2, NICN1, ENSG00000283189, APEH, GMPPB, MST1R, AC105935.1, LINC03143, HYAL2, HEMK1, CISH, MAPKAPK3, DCAF1, RAD54L2, RRP9, ABHD14B, ABHD14A-ACY1, ABHD14A, RPL29,
POC1A, ALAS1, GLYCTK, GNL3, PBRM1, GLT8D1, SPCS1, NEK4, SFMBT1, RFT1, IL17RD, ENSG00000174840, AC092418.2, ARF4, ENSG00000272146, RPP14, HTD2, PXK, CFAP20DC, ENSG00000243295, THOC7, PSMD6, ARL6IP5, SAMMSON, ENSG00000163602,
AC104435.2, CGGBP1, C3orf38, PROS1, ENSG00000184220, TOMM70, LNP1, TMEM45A, SENP7, PCNP, RPL24, ENSG00000244119, NFKBIZ, ALCAM, BBX, CD47, IFT57, DPPA4, ENSG00000289358, SLC35A5, ATG3, GTPBP8, AC074044.1, SIDT1, USF3,
ZBTB20, AC026341.1, ENSG00000288896, TUSC7, ARHGAP31-AS1, TIMMDC1, ENSG00000272662, LRRC58, BTNL12P, RABL3, GTF2E1, POLQ, WDR5B, ENSG00000242531, WDR5B-DT, HACD2, ENSG00000239523, CCDC14, UMPS, ENSG00000288713, ZNF148, ENSG00000289324, OSBPL11, SLC41A3, SLC41A3-AS1,
PLXNA1, RUVBL1, GATA2, RPN1, RAB7A, ISY1, ISY1-RAB43, ENSG00000288996, H1-10, ENSG00000206417, MBD4, IFT122, ASTE1, NEK11, MRPL3, LOC105374114, UBA5, ACAD11, CDV3, SRPRB, AC080128.2, ENSG00000243832, MSL2, PCCB, STAG1,
STAG1-DT, PIK3CB, LINC01391, COPB2, COPB2-DT, ENSG00000249540, ATP1B3, PLS1, U2SURP, U2SURP-AS1, DIPK2A, GYG1, HPS3, TM4SF1, COMMD2, SERP1, EIF2A, ERICH6, ERICH6-AS1, SIAH2, ENSG00000289005, MBNL1, MBNL1-AS1, P2RY1, AC117394.2,
ENSG00000289885, DHX36, GMPS, LEKR1, ENSG00000289409, LINC00881, AC092944.1, GFM1, MFSD1, AC080013.5, IFT80, SMC4, TRIM59, TRIM59-IFT80, KPNA4, KRT8P12, PPM1L, ENSG00000260572, PDCD10, SERPINI1, TERC, Telomerase-vert, PRKCI, SKIL, ENSG00000289233,
ENSG00000286695, RPL22L1, EIF5A2, AC061708.1, TNIK, ENSG00000279673, TNFSF10, ZMAT3, PIK3CA, PIK3CA-DT, ENSG00000240429, MFN1, NDUFB5, MRPL47, ENSG00000288698, TTC14, TTC14-DT, FXR1, DNAJC19, SOX2-OT, AC125613.1, MCCC1, LAMP3, B3GNT5, ABCC5,
DVL3, AP2M1, ALG3, EEF1AKMT4, EEF1AKMT4-ECE2, PSMD2, CLCN2, POLR2H, EPHB3, MAGEF1, LOC107986163, VPS8, TMEM41A, TMEM41A-DT, SENP2, MIR548AQ, ETV5, EIF4A2, AC112907.3, RFC4, BCL6, ENSG00000289331, LOC102724877, HES1, ENSG00000289385,
XXYLT1, ACAP2, AC069213.1, SDHAP2, TNK2, DYNLT2B, TM4SF19-AS1, ENSG00000272741, RNF168, ENSG00000232065, PIGX, CEP19, NCBP2, NCBP2AS2, MELTF, AC128709.1, RUBCN, FYTTD1, DRC9, LMLN, ZNF718, PIGG, ZNF721, PCGF3, PCGF3-AS1,
SLC26A1, ENSG00000273179, CTBP1, CTBP1-DT, MAEA, UVSSA, TACC3, TMEM129, NELFA, AL645924.1, RNF4, SLC75A1, ENSG00000249673, NOP14, GRK4, TMEM128, ENSG00000289032, LYAR, ZBTB49, MRFAP1, ENSG00000287331, KIAA0232, TBC1D14, TADA2B, CFAP184,
GRPEL1, WDR1, RNA5SP155, ENSG00000289865, ZNF518B, ENSG00000287154, LINC01097, NKX3-2, BOD1L1, MIR5091, CPEB2, CPEB2-DT, FBXL5, LAP3, NCAPG, DCAF16, DHX15, SEPSECS, ENSG00000281501, ZCCHC4, SMIM20, RBPJ, TBC1D19, RELL1, LINC01258,
RFC1, SMIM14, SMIM14-DT, PDS5A, N4BP2, ENSG00000205794, RHOH, RBM47, ENSG00000249216, RNU1-49P, SLC30A9, ENSG00000260519, GNPDA2, TEC, FRYL, OCIAD1, USP46, USP46-DT, SNORA26, DANCR, LOC107986281, MIR4449, KIT, TMEM165, CLOCK,
ENSG00000272969, EXOC1, CEP135, EXOC1-AS1, PAICS, PPAT, REST, AC069307.1, ENSG00000285711, YTHDC1, UTP3, AC009570.1, GRSF1, ADAMTS3, COX18, CXCL3, CXCL2, ENSG00000289241, MTHFD2L, AC093677.2, AC021180.1, AREG, RCHY1, THAP6, NUP54,
ENSG00000286074, CCNI, ENSG00000289496, CCNG2, CNOT6L, ENSG00000289379, AC112253.1, PAQR3, ENSG00000249307, CFAP299, HNRNPD, ENSG00000272677, ENOPH1, HNRNPDL, TMEM150C, THAP9, THAP9-AS1, LIN54, COQ2, HELQ, MRPS18C, ABRAXAS1, WDFY3, WDFY3-AS2, C4orf36,
KLHL8, HSD17B11, PPM1K, PPM1K-DT, HERC3, FAM13A, TIGD2, RAP1GDS1, ENSG00000214559, ENSG00000289532, ADH5, LOC100507053, MTTP, TRMT10A, SLC39A8, ENSG00000248161, MANBA, CISD2, CENPE, GSTCD, INTS12, TBCK, AIMP1, PAPSS1, LEF1,
LEF1-AS1, CASP6, GAR1, GAR1-DT, EGF, AP1AR, ENSG00000260526, ZGRF1, LARP7, SNHG8, SNORA24, ENSG00000291201, USP53, ENSG00000178636, MAD2L1, ENSG00000250938, ANXA5, EXOSC9, CCNA2, FGF2, AFG2A, NUDT6, INTU, HSPA4L, MFSD8,
ABHD18, PGRMC2, LINC02615, LINC03140, JADE1, LOC107986315, SLC7A11, ELF2, ENSG00000288785, NDUFC1, NAA15, RAB33B, RAB33B-AS1, MGST2, MAML3, USP38, USP38-DT, GAB1, SMARCA5, ENSG00000245112, FREM3, GUSBP5, TMEM184C, ENSG00000251298, LRBA,
FHIP1A, FHIP1A-DT, FBXW7, MIR4453HG, MIR4453, ARFIP1, TIGD4, MND1, TMEM131L, PLRG1, TMEM144, ETFDH, C4orf46, PPID, TMEM192, CLCN3, SAP30, SAP30-DT, AC012055.1, SPATA4, SPCS3, SPCS3-AS1, ENSG00000289149, AGA, CDKN2AIP,
ING2, ING2-DT, AC099343.2, ENSG00000271538, ACSL1, ANKRD37, CYP4V2, FLJ38576, RNU6-1055P, F11-AS1, MTNR1A, ENSG00000272297, FRG1, FRG1-DT, SDHA, CCDC127, ENSG00000260774, ENSG00000286001, ENSG00000248925, PDCD6, PDCD6-AHRR, EXOC3, ENSG00000221990, BRD9, TRIP13,
LOC124900931, AC116351.2, CLPTM1L, ENSG00000286388, ENSG00000188002, SDHAP3, ENSG00000288549, MED10, ENSG00000287031, MIR4278, CCT5, ATPSCKMT, CMBL, MARCHF6, MARCHF6-DT, ROPN1L, ENSG00000250600, ENSG00000244361, ENSG00000250106, DAP, DAP-DT, OTULIN, OTULIN-DT, C5orf22, DROSHA,
ENSG00000272086, GOLPH3, SUB1, TARS1, ENSG00000249572, AMACR, ENSG00000289791, RAI14, AC025754.1, RAD1, BRIX1, SKP2, LMBRD2, NIPBL, NIPBL-DT, NUP155, RICTOR, ENSG00000289196, PRKAA1, ENSG00000288911, AC008875.3, AC008875.1, ANXA2R, ENSG00000177738, HMGCS1,
TMEM267, AC114956.3, C5orf34, AC114956.1, NNT, ENSG00000248092, PARP8, ENSG00000289056, MOCS2, MOCS2-DT, NDUFS4, ARL15, ENSG00000288957, SNX18, MCIDAS, MTREX, DHX29, SLC38A9, RAB3C, ELOVL7, SMIM15, ENSG00000251279, KIF2A, ENSG00000288643, IPO11,
SREK1IP1, CWC27, NLN, SGTB, ENSG00000269961, ERBIN, MAST4, ENSG00000229666, PIK3R1, SLC30A5, CCNB1, AC010273.2, CENPH, ENSG00000280187, CDK7, AK6, RAD17, TAF9, MCCC2, MRPS27, TNPO1, ENSG00000249085, HEXB, ENSG00000289535, GCNT4,
HMGCR, AC008897.2, CERT1, POLK, AGGF1, ENSG00000285000, WDR41, TBCA, AP3B1, SCAMP1, SCAMP1-AS1, LHFPL2, ARSB, JMY, HOMER1, TENT2, SSBP2, ENSG00000236447, RPS23, RASA1, TMEM161B, TMEM161B-DT, CETN3, CETN3-AS1, AC123595.1,
AC123595.2, ARRDC3-AS1, ARRDC3, ARB2A, ARB2A-DT, SLF1, KIAA0825, AC025766.1, ARSK, SKIC3, RFESD, RHOBTB3, GLRX, ELL2, AC104123.1, RIOK2, AC008883.3, RPS9P3, ENSG00000272523, ENSG00000289260, PJA2, STARD4, STARD4-AS1, NREP, SRP19,
PGGT1B, AC008494.3, TICAM2, ENSG00000249249, TMED7, TMED7-TICAM2, ATG12, AP3S1, DTWD2, DMXL1, ENSG00000249494, SRFBP1, SNX2, SNX24, CEP120, CSNK1G3, ENSG00000288766, PHAX, MARCHF3, SLC12A2, SLC12A2-DT, CDC42SE2, RAPGEF6, FNIP1, ENSG00000273217,
IRF1, RAD50, SHROOM1, ZCCHC10, ENSG00000287054, HSPA4, ENSG00000279691, AC113410.4, SKP1, CDKL3, JADE2, SAR1B, DDX46, C5orf24, PCBD2, ENSG00000279799, PITX1, PITX1-AS1, AC008406.3, MACROH2A1, AC026691.1, HNRNPA0, BRD8, KIF20A, KDM3B,
EGR1, ENSG00000289267, ENSG00000280987, SNHG4, PAIP2, SPATA24, DNAJC18, UBE2D2, PURA, LOC124900193, CYSTM1, ANKHD1-DT, TMCO6, IK, NDUFA2, MIR3655, VTRNA1-3, PCDHA9, ENSG00000288892, TAF7, ENSG00000288095, ARAP3, ENSG00000289478, DELE1, PRELID2,
LARS1, RBM27, RBM27-POU4F3, TCERG1, GRPEL2, ENSG00000285736, CSNK1A1, PPARGC1B, HMGXB3, TIGD6, TCOF1, ENSG00000286331, RPS14, RBM22, DCTN4, SMIM3, TNIP1, ENSG00000289970, GM2A, ATOX1, G3BP1, SAP30L, SAP30L-AS1, CNOT8, FAXDC2,
HAVCR2, MED7, CLINT1, LINC02202, RNF145, AC134043.2, UBLCP1, ENSG00000288764, SLU7, PTTG1, ENSG00000254187, PANK3, LINC01366, FGF18, ENSG00000288737, RPL26L1, RPL26L1-AS1, BNIP1, ENSG00000253172, BOD1, CPEB4, SFXN1, NOP16, HIGD2A, RNF44,
TSPAN17, UIMC1, ZNF346, PRR7, PDLIM7, N4BP3, ZNF879, ENSG00000253617, HNRNPH1, MAML1, SQSTM1, MRNIP, MRNIP-DT, MGAT1, ENSG00000280161, LINC00847, HEIH, ZFP62, LINC01962, ENSG00000250222, AC008443.4, TRIM41, MIR4638, ENSG00000233937, LINC01600,
LINC02521, WRNIP1, SERPINB1, SERPINB6, LINC01011, TUBB2B, LOC100507336, AL138831.2, ENSG00000288904, AL138831.1, PRP4K, ECI2, AL136309.4, ECI2-DT, CDYL, FARS2, LYRM4, AL031123.5, RIOK1, CAGE1, SNRNP48, AL138885.2, AL138885.3, TMEM14C, MAK,
SYCP2L, AL157373.2, ENSG00000145979, ENSG00000289257, NOL7, ENSG00000261071, DTNBP1, ENSG00000232947, GMPR, FAM8A1, ENSG00000286885, NUP153, ENSG00000272269, KIF13A, TPMT, KDM1B, MBOAT1, ENSG00000227803, CDKAL1, TDP2, ACOT13, LINC02828, ENSG00000288851, GMNN, TRIM38,
LINC02980, H4C2, H3C2, H1-2, H1-4, ENSG00000291338, H2BC5, ENSG00000289117, H2BC6, ENSG00000283064, ENSG00000216331, H3C4, H2AC7, H2BC7, ENSG00000282988, H4C5, H2BC8, H2AC8, H4C6, H2BC9, H3C7, H2AC10P, H2BC10, ENSG00000290789, H4C8,
ENSG00000289447, BTN2A2, HMGN4, LOC105374988, ABT1, ZNF322, LINC00240, ENSG00000287966, H2BC11, H2AC11, H4C9, ENSG00000290032, H2BC12, H2AC12, PRSS16, ZNF391, AL021918.3, GPR89P, H2BC13, H2AC13, H3C10, H2AC15, H2BC15, H2BC17, H2AC17,
AL358933.1, ZSCAN16-AS1, ENSG00000226314, ENSG00000176933, ZSCAN9, ZSCAN26, ENSG00000276302, PGBD1, ENSG00000289467, ENSG00000290051, ZSCAN12, ENSG00000225173, LINC01623, ENSG00000224157, TRIM27, HCG15, AL662791.1, HLA-F-AS1, ENSG00000227758, ENSG00000273340, POLR1H, POLR1HASP, ENSG00000278773, PPP1R11, HLA-E,
LINC02569, PRR3, GNL1, ABCF1, ENSG00000290047, MRPS18B, PPP1R10, ATAT1, DHX16, PPP1R18, MDC1, TUBB, ENSG00000237775, DDR1, GTF2H4, ENSG00000288473, VARS2, SFTA2, ENSG00000233529, ENSG00000228432, HLA-B, AL671883.3, LINC01149, DDX39B, DDX39B-AS1,
SNORD84, NFKBIL1, ATP6V1G2, ATP6V1G2-DDX39B, PRRC2A, ENSG00000289375, CSNK2B, GPANK1, ENSG00000263020, CLIC1, VWA7, LSM2, HSPA1A, HSPA1L, HSPA1B, ENSG00000289829, NEU1, ZBTB12, WHR1, DXO, FKBPL, GPSM3, BRD2, AL645941.1, RNY4P10,
SLC39A7, RXRB, MIR219A1, RING1, ENSG00000288751, ENSG00000289975, PFDN6, WDR46, MIR6834, RGL2, ENSG00000289100, KIFC1, CUTA, SYNGAP1, ITPR3, UQCC2, LEMD2, GRM4, HMGA1, ENSG00000288879, SMIM29, SMIM29-AS1, RPS10, RPS10-NUDT3, SNRPC,
BLTP3A, ANKS1A, ZNF76, DEF6, FANCE, TEAD3, FKBP5, MAPK14, BRPF3, ENSG00000246982, STK38, C6orf89, AL122034.1, FGD2, PIM1, CCDC167, MDGA1, ZFAND3, ZFAND3-DT, BTBD9, MOCS1, TUBBP9, OARD1, NFYA, FOXP4,
FOXP4-AS1, PGC, ENSG00000124593, FRS3, PRICKLE4, TOMM6, MRPS10, TBCC, RPL7L1, CNPY3, ENSG00000287825, PEX6, PPP2R5D, PPP2R5D-DT, RRP36, CUL7, CUL9, DNPH1, ABCC10, DLK2, XPO5, POLH, MAD2L1BP, GTPBP2, MRPS18A,
VEGFA, AL136131.3, TMEM63B, MRPL14, SLC29A1, HSP90AB1, SLC35B2, NFKBIE, SUPT3H, CYP39A1, SLC25A27, TNFRSF21, CD2AP, ENSG00000270761, CENPQ, MMUT, MCM3, TRAM2, TRAM2-AS1, GSTA4, RN7SK, FBXO9, LOC128031835, ELOVL5, GCLC,
DST, BEND6, BAG2, ENSG00000226803, RAB23, ADGRB3, ENSG00000230910, LOC127898563, FAM135A, FAM135A-AS1, KHDC1, EEF1A1, ENSG00000229862, COX7A2, CDC50A, TMEM30A-DT, PHIP, AL356776.2, SH3BGRL2, TENT5A, IBTK, PRSS35, TBX18, SNX14, SYNCRIP,
ENSG00000271793, SNHG5, AKIRIN2, RNGTT, ENSG00000280277, ENSG00000289931, LYRM2, MDN1, MAP3K7, UFL1, ENSG00000233797, GPR63, MMS22L, MIR2113HG, ENSG00000289501, COQ3, PNISR, ENSG00000228506, USP45, CCNC, LIN28B, LIN28B-AS1, ENSG00000290011, ATG5, CRYBG1,
AL356859.1, BEND3, PDSS2, OSTM1, AFG1L, SESN1, CEP57L1, RNY3P11, SMPD2, PPIL6, AK9, CDK19, AMD1, RPF2, SLC60A2, SLC60A2-DT, FYN, FYN-DT, TUBE1, FAM229B, FRK, RWDD1, ENSG00000289304, KPNA5, ASF1A,
FAM184A, MAN1A1, AL078600.1, RNF217, TPD52L1, HDDC2, HEY2, HINT3, TRMT11, CENPW, RNF146, ECHDC1, ARHGAP18, L3MBTL3, RPS12, ENSG00000223586, TBPL1, LOC128092253, SLC2A12, SGK1, HBS1L, LOC124901405, LOC124901407, AHI1, AHI1-DT,
PDE7B-AS1, BCLAF1, LOC124901408, ENSG00000286646, PEX7, TNFAIP3, ENSG00000237499, ENSG00000226004, HEBP2, ENSG00000215878, CCDC28A, CCDC28A-AS1, CITED2, LINC01625, VTA1, NMBR, ENSG00000232618, AIG1, ENSG00000229017, FUCA2, PLAGL1, SF3B5, EPM2A, AL023806.1, FBXO30,
EPM2A-DT, SHPRH, AL033504.1, PPIL4, GINM1, LATS1, LOC645967, NUP43, PCMT1, RAET1E, RAET1K, MTHFD1L, ZBTB2, DCPH1, RMND1, CNKSR3, LOC101928868, ENSG00000288520, MIR1273C, ENSG00000220347, ARID1B, TMEM242, ENSG00000271040, SNX9, SYNJ2,
SERAC1, GTF2H5, TMEM181, AL627422.2, LINC02901, SOD2, WTAP, MRPL18, TCP1, IGF2R, LPAL2, AGPAT4, PACRG, PRKN, ENSG00000270419, QKI, SFT2D1, LOC100289495, MPC1, ENSG00000261420, ENSG00000226445, AL135910.1, WDR27, C6orf120, ENSG00000285733,
ERMARD, DYNLT2, LINC00574, FAM120B, TBP, DNAAF5, PRKAR1B, GPR146, CHLSN, ZFAND2A, ZFAND2A-DT, AC102953.2, INTS1, PSMG3, PSMG3-AS1, MAD1L1, NUDT1, MRM2, ENSG00000286192, EIF3B, BRAT1, TNRC18, LINC02983, FBXL18, AC006483.2,
ACTB, ENSG00000235944, ENSG00000291099, AIMP2, PMS2, FAM220A, SMIM10L3, RAC1, MIOS, ENSG00000272894, RPA3, UMAD1, ENSG00000283549, GLCCI1, ENSG00000233108, COXFA4, AC007029.1, PHF14, VWDE, ETV1, CRPPA, ANKMY2, BZW2, ENSG00000105889, IL6,
IL6-AS1, KLHL7, ENSG00000230658, MALSU1, CCDC126, AC003093.1, CYCS, SPMIP4, ENSG00000288962, HNRNPA2B1, CBX3, ENSG00000286507, SKAP2, ENSG00000243766, ENSG00000277469, ENSG00000278708, HIBADH, TAX1BP1, TAX1BP1-AS1, ENSG00000225264, DPY19L2P3, AC007036.1, GARS1, ENSG00000196295, LSM5,
AVL9, KBTBD2, BBS9, RP9, HERPUD2, HERPUD2-AS1, SEPTIN7, SEPTIN7-DT, EEPD1, ANLN, MATCAP2, STARD3NL, TRGV7, VPS41, YAE1-DT, YAE1, CDK13, ENSG00000259826, MPLKIP, SUGCT, ENSG00000290065, C7orf25, STK17A, UBE2D4, POLM,
YKT6, NUDCD3, DDX56, ZMIZ2, PPIA, CCM2, HUS1, UPP1, LINC01446, SEC61G, SEC61G-DT, VOPP1, CCT6A, PSPH, SUMF2, CHCHD2, ZNF107, ZNF138, CCT6P1, LINC03006, CCT6A2P, CRCP, ENSG00000290090, ENSG00000289015, RABGEF1,
AC027644.3, ENSG00000289177, GTF2IRD1P1, SBDS, ENSG00000291153, PMS2P4, FZD9, BAZ1B, BCL7B, VPS37D, BUD23, DNAJC30, METTL27, RFC2, CLIP2, ENSG00000287815, GTF2IRD1, PMS2P3, RHBDD2, POR, MIR4651, STYXL1, MDH2, SRRM3, ENSG00000289059,
PTPN12, RSBN1L, APTR, PHTF2, TMEM60, ELAPOR2, DMTF1, DMTF1-AS1, TMEM243, CFAP69, ENSG00000289836, ENSG00000105793, ENSG00000280440, CLDN12, ENSG00000273299, FZD1, MTERF1, LOC112267986, AKAP9, ANKIB1, KRIT1, ENSG00000285953, ENSG00000289027, GATAD1, TMBIM7P,
PEX1, RBM48, FAM133B, CDK6, CDK6-AS1, VPS50, BET1, COL1A2-AS1, SEM1, SDHAF3, ASNS, CCZ1P1, ENSG00000284707, TRRAP, SMURF1, ARPC1A, ENSG00000284292, LOC105375421, PDAP1, BUD31, PTCD1, CPSF4, ZNF789, ZNF394, ZKSCAN5,
ZBED8L, ZNF655, ENSG00000272647, TRIM4, ZKSCAN1, ZSCAN21, ZNF3, COPS6, MCM7, AP4M1, TAF6, CNPY4, AC073842.1, TRAPPC14, GAL3ST4, ZCWPW1, MEPCE, TSC22D4, NYAP1, AC092849.3, LRCH4, FBXO24, GNB2, EPHB4, SRRT,
UFSP1, AP1S1, PLOD3, ZNHIT1, FIS1, PRKRIP1, ORAI2, AC073517.1, ALKBH4, LRWD1, MIR5090, PMPCB, PSMC2, ENSG00000235354, RELN, ORC5, ENSG00000228393, KMT2E, ENSG00000239569, PUS7, ATXN7L1, SYPL1, CTB-30L5.1, CCDC71L, PIK3CG,
PRKAR2B, ENSG00000243193, HBP1, DLD, PNPLA8, IMMP2L, DOCK4, ZNF277, ENSG00000223646, SAMTOR, TES, ENSG00000279086, CAV2, CAV2-DT, CAPZA2, ENSG00000275359, ST7-OT4, ENSG00000277583, ST7-AS1, ENSG00000288635, ENSG00000227532, LSM8, KCND2, CADPS2, NDUFA5,
RNU6-102P, ZNF800, GCC1, ARF5, RBM28, RNU7-27P, HILPDA, HILPDA-AS1, ENSG00000273184, CALU, TNPO3, TPI1P2, STRIP2, LOC105375501, ENSG00000290319, UBE2H, ENSG00000244036, TMEM209, SSMEM1, EXOC4, LRGUK, SLC35B4, ENSG00000273297, BPGM, AGBL3,
CYREN, AC083862.3, CNOT4, NUP205, LOC105375523, CREB3L2, TRIM24, LUC7L2, FMC1, FMC1-LUC7L2, AC083880.1, KDM7A, KDM7A-DT, RNU1-58P, MKRN1, NDUFB2, NDUFB2-AS1, BRAF, MRPS33, AGK, AGK-DT, GSTK1, CASP2, ENSG00000231840, EZH2,
ZNF398, ZNF425, RN7SL521P, ZNF212, ZNF783, KRABD3, AC004877.1, ACTR3C, LRRC61, ENSG00000188707, REPIN1, LINC00996, KCNH2, CDK5, SLC4A2, GBX1, CHPF2, SMARCD3, PRKAG2, LINC01003, ACTR3B, ENSG00000289146, RBM33, RBM33-DT, AC009403.2,
RNF32, RNF32-DT, DNAJB6, DYNC2I1, ENSG00000289473, CLDN23, ENSG00000254091, TNKS, ENSG00000253695, PINX1, MTMR9, AF131216.4, ENSG00000269954, CTSB, VPS37A, CNOT7, PCM1, ASAH1, BMP1, MIR320A, PPP3CC, CCAR2, EGR3, TNFRSF10B, TNFRSF10B-AS1,
CHILL1, TNFRSF10A, TNFRSF10A-DT, CHMP7, LOC105379327, SLC25A37, BNIP3L, SDAD1P1, DPYSL2, EPHX2, INTS9, HMBOX1, DUSP4, ENSG00000285601, SARAF, AC044849.1, LEPROTL1, ENSG00000289334, DCTN6, DCTN6-DT, GTF2E2, GSR, PPP2CB, POFUT3, TTI2,
SNORD13, ERLIN2, LOC102723701, PLPBP, BRF2, EIF4EBP1, BAG4, LSM1, TACC1, ADAM9, TM2D2, GOLGA7, KAT6A, ENSG00000289603, IKBKB, IKBKB-DT, POLB, SLC20A2, SMIM19, HGSNAT, ASNSP1, SPIDR, MCM4, PRKDC, AC064807.3,
NREPP2, ATP6V1H, RGS20, RNU6ATAC32P, LYN, AC068389.1, CHD7, AC113143.3, SRPK2P1, AC084082.1, RRS1, RRS1-DT, MYBL1, ENSG00000245910, CSPP1, COPS5, SLCO5A1, SLCO5A1-AS1, LACTB2-AS1, UBE2W, ENSG00000258677, ENSG00000286113, GDAP1, AC103952.1, PEX2,
ENSG00000288756, IMPA1, E2F5, CA13, ENSG00000258256, RMDN1, OSGIN2, C8orf88, PIP4P2, ENSG00000268080, RBM12B, RBM12B-DT, RBM12B-AS1, TMEM67, FSBP, NDUFAF6, TP53INP1, LAPTM4B, RPL30, ENSG00000288752, OSR2, COX6C, AC105328.1, POLR2K, ANKRD46,
PABPC1, YWHAZ, ZNF706, RRM2B, ENSG00000246263, UBR5, ENSG00000253633, ENSG00000253669, AZIN1, ENSG00000253320, ENSG00000289653, ATP6V1C1, AP003550.1, SLC25A32, DCAF13, OXR1, EBAG9, EBAG9UORF, EIF3H, UTP23, DERL1, TBC1D31, SACK1A, C8orf76, ZHX1,
NTAQ1, ATAD2, TMEM65, ZNF572, NSMCE2, WASHC5, TRIB1, ENSG00000253438, CASC11, MYC, MIR1207, PVT1, ENSG00000254275, MIR5194, CYRIB, LOC124902026, ZFAT, AC083843.2, ENSG00000289405, LINC01591, TRAPPC9, CHRAC1, PTK2, SLC45A4, PTP4A3,
ASTILCS, TSNARE1, AC134682.1, JRK, THEM6, LNCOC1, AC108002.1, GLI4, MINCR, ENSG00000272172, RHPN1-AS1, ZC3H3, RN7SKP175, AC067930.8, ENSG00000181135, SACK1H, IQANK1, MIR4664, PLEC, OPLAH, EXOSC4, AC109322.1, ENSG00000290230, MAF1, MROH1,
HSF1, BOP1, FBXL6, SLC52A2, KIFC2, TMEM276-ZFTRAF1, TMEM276, SLC33A2, ARHGAP39, ZNF251, RPL8, MIR6850, ZNF517, ZNF7, COMMD5, ZNF250, ZNF252P-AS1, ZNF252P, PGM5P3-AS1, ENSG00000284986, DOCK8, DOCK8-AS1, AL158832.1, KANK1, PUM3,
ENSG00000289552, RFX3, ENSG00000232104, ENSG00000288963, PLPP6, CDC37L1, CDC37L1-DT, RCL1, JAK2, ERMP1, DMAC1, ENSG00000215237, PSIP1, HAUS6, DENND4C, ACER2, AL391834.3, CAAP1, NDUFB6, SMU1, CHMP5, BAG1, AQP3, NOL6, UBAP2,
RN7SKP114, ENSG00000288949, DCAF12, MYORG, DNAJB5, DNAJB5-DT, LOC100420114, ENSG00000279489, VCP, STOML2, ATOSB, SPAG8, CLTA, RNF38, AL512604.3, EBLN3P, ZCCHC7, LOC105376034, POLR1E, TOMM5, ENSG00000256966, TRMT10B, EXOSC3, SLC25A51, ALDH1B1,
CFAP95, CFAP95-DT, SMC5, ENSG00000268364, KLF9, C9orf40, ENSG00000203321, CARNMT1, VPS13A, VPS13A-AS1, PSAT1, UBQLN1, UBQLN1-AS1, KIF27, QNG1, HNRNPK, RMI1, NAA35, ISCA1, CTSL, CDK20, CKS2, MIR3153, NFIL3, CENPP,
NOL8, IPPK, CARD19, LOC101927993, FAM120A, FAM120AOS, PTPDC1, MIRLET7A1HG, ZNF169, LINC02603, AOPEP, AL157936.1, ENSG00000158169, PTCH1, PRXL2C, ZNF782, AL590705.1, ENSG00000254483, SUGT1P4-STRA6LP, XPA, TRMO, AL499604.1, NANS, CORO2A, TBC1D2,
NR4A3, TEX10, ZNF189, MRPL50, CT70, FSD1L, ELP1, ABITRAM, TMEM245, TXN, DNAJC25, DNAJC25-GNG10, LRRC37A5P, KIAA1958, ENSG00000230185, INIP, FAM225B, SLC31A2, FKBP15, SLC31A1, WDR31, ALAD, POLE3, C9orf43, RGS3,
COL27A1, AL138895.1, CDK5RAP2, MEGF9, FBXW2, B3GALT9, PHF19, RAB14, STOM, LOC102723324, LHX6, RBM18, MRRF, PDCL, ZBTB26, PSMB7, NR6A1, RPL35, ARPC5L, GOLGA1, GAPVD1, MAPKAP1, ZBTB43, STXBP1, TTC16,
PTRH1, CDK9, MIR3960, MIR2861, FPGS, AK1, ST6GALNAC6, ST6GALNAC6-1, ST6GALNAC4, DPM2, PTGES2, PTGES2-DT, BBLN, CIZ1, DNM1, GOLGA2, SWI5, TRUB2, COQ4, URM1, CERCAM, ODF2, GLE1, DYNC2I2, SET,
ZER1, LRRC8A, KYAT1, NUP188, DOLK, ENSG00000204055, LOC124900275, NTMT1, TOR1B, TOR1A, FAM78A, TTF1, GTF3C4, DDX31, GBGT1, ENSG00000285245, ABO, SURF6, MED22, RPL7A, SURF4, STKLD1, REXO4, WDR5, ENSG00000273249,
RNU6ATAC, RXRA, PPP1R26, QSOX2, DNLZ, PMPCA, ENTR1, SEC16A, C9orf163, NOTCH1, AGPAT2, SNHG7, PHPT1, ENSG00000288873, EDF1, FBXW5, C8G, ABCA2, MAN1B1, MAN1B1-DT, TPRN, TMEM203, NDOR1, RNF229, TUBB4B,
TOR4A, EHMT1, ARRDC1-AS1, MT-TF, MT-RNR1, MT-ND2, MT-ND1, MT-TL1, MT-TI, MT-TQ, MT-TM, MT-ND3, MT-ND4, MT-CO3, MT-TG, MT-TR, MT-ND4L, MT-ND6, MT-CYB, MT-TE, PPP2R3B, AL732314.6, IL3RA, PRKX, TBL1X,
MSL3, ENSG00000282840, GEMIN8, CLTRN, ENSG00000285602, CA5BP1, ZRSR2, AP1S2, ENSG00000289237, TXLNG, PHKA2, ENSG00000286724, PRDX4, CXorf58, APOO, EIF2S3, POLA1, ENSG00000289570, BCOR, ATP6AP2, MED14, ENSG00000234636, USP9X, DDX3X, FUNDC1,
KDM6A, ENSG00000270069, UBA1, USP11, SYN1, ZNF81, FTSJ1, RBM3, AC115618.1, HDAC6, PIM2, OTUD5, ENSG00000288908, TFE3, GPKOW, ENSG00000280116, ENSG00000289245, ENSG00000279422, PPP1R3F, FAM156A, KDM5C, TSR2, APEX2, VCF2, LAS1L,
AL034397.2, HEPH, IGBP1, FOXO4, CXorf65, NONO, OGT, XIST, ENSG00000278039, MAGT1, PGK1, ATP7A, ENSG00000248503, SH3BGRL, HMGN5, APOOL, CHM, TIMM8A, BTK, RPL36A, RPL36A-HNRNPH2, GLA, HNRNPH2, ZMAT1, ARMCX5,
ARMCX5-GPRASP2, LL0XNC01-250H12.3, MORF4L2, ENSG00000231154, SLC25A53, FAM199X, PSMD10, ATG4A, NXT2, ACSL4, ENSG00000289365, TMEM164, AMMECR1, WDR44, LINC01285, ENSG00000227864, SEPTIN6, ENSG00000279601, RNF113A, NDUFA1, NKAP, CUL4B, MCTS1, ENSG00000179101, THOC2,
XIAP, ENSG00000237025, OCRL, ZDHHC9, UTP14A, ENSG00000235189, AIFM1, AL139234.1, ZNF280C, SLC25A14, ENOX2, STK26, RAP2C, RAP2C-AS1, PHF6, LINC00629, CT55, SAGE1, CT45A10, RBMX, ATP11C, EOLA1, ENSG00000241489, EOLA1-DT, ZNF185,
ZFP92, ABCD1, BCAP31, IDH3G, SSR4, L1CAM, RPL10, AC245140.2, DNASE1L1, TAFAZZIN, SLC10A3, DKC1, VAMP7, LINC00278, PRKY, EIF1AY

Transcription factor: IRF2 (interferon regulatory factor 2)
